# MYBL2 (MYB proto-oncogene like 2) (part 1 of 2)

Organism: Homo sapiens
Source: TFLink, small- and large-scale evidence

Targets (4486):
A2M, AAAS, AADAT, AAGAB, AAR2, AARS2, AASS, ABCA3, ABCA5, ABCB10, ABCB6, ABCB9, ABCC11, ABCC2, ABCD4, ABCE1, ABCF1, ABHD12, ABHD14A, ABHD14A-ACY1, ABHD14B, ABHD16A, ABHD17B, ABHD4, ABI1,
ABITRAM, ABLIM1, ABR, ABRAXAS2, ABT1, ACAA1, ACAD10, ACAD8, ACAD9, ACADSB, ACAP2, ACAT1, ACBD3, ACBD4, ACE2, ACER2, ACIN1, ACLY, ACO2, ACOT2, ACOT7, ACOX1, ACOX2, ACOX3, ACP1,
ACSF3, ACSL3, ACSL5, ACSM1, ACSM3, ACSM5, ACSS2, ACSS3, ACTA2, ACTB, ACTG1, ACTL6B, ACTR1A, ACTR3, ACTR6, ACTRT3, ACVR1, ADAM17, ADAP2, ADAR, ADAT1, ADAT2, ADCY10, ADD3, ADGRF3,
ADGRG6, ADH4, ADH5, ADH6, ADIPOR2, ADK, ADM, ADNP, ADO, ADPGK, ADPRHL1, ADPRS, ADRA1D, ADRM1, ADSS1, ADSS2, AFAP1, AFF4, AFG1L, AFG2A, AFM, AFMID, AFP, AGBL5, AGFG1,
AGK, AGMAT, AGMO, AGPAT5, AGPS, AGT, AHCTF1, AHCY, AHCYL1, AHI1, AHR, AHSA1, AHSG, AIFM2, AIG1, AIMP2, AIRIM, AJUBA, AK2, AK4, AKAP1, AKAP11, AKAP17A, AKAP19, AKIRIN1,
AKIRIN2, AKR1C3, AKR1C4, AKR1D1, AKT1S1, AKTIP, ALAD, ALAS1, ALB, ALDH1L1, ALDH3A2, ALDH4A1, ALDH6A1, ALDH7A1, ALDOA, ALDOC, ALG1, ALG10, ALG10B, ALG11, ALG3, ALG5, ALG8, ALKBH1, ALKBH2,
ALKBH5, ALOXE3, ALPK1, ALS2, ALYREF, AMACR, AMBP, AMBRA1, AMD1, AMN1, AMPD2, AMPD3, AMT, ANAPC10, ANAPC11, ANAPC2, ANAPC5, ANG, ANGEL2, ANGPTL1, ANGPTL8, ANKFY1, ANKHD1, ANKHD1-EIF4EBP3, ANKMY2,
ANKRD1, ANKRD11, ANKRD13A, ANKRD13C, ANKRD13C-DT, ANKRD13D, ANKRD16, ANKRD17, ANKRD24, ANKRD34A, ANKRD36, ANKRD40, ANKRD49, ANKRD54, ANKS1A, ANKS4B, ANLN, ANP32B, ANP32E, ANXA11, ANXA2, ANXA4, ANXA9, AOX1, AP1AR,
AP1G2, AP1M2, AP1S1, AP1S3, AP2A1, AP2B1, AP2S1, AP3M1, AP3S2, AP4E1, AP4M1, AP4S1, AP5Z1, APBB2, APC, APEH, APH1A, API5, APLF, APLP2, APMAP, APOA2, APOB, APOBEC1, APOC2,
APOC4, APOF, APOL2, APOLD1, APOOL, APPBP2, AQP10, AQR, ARAP1, ARB2A, AREL1, ARF3, ARF6, ARFGAP1, ARFGAP3, ARFRP1, ARHGAP11A, ARHGAP11B, ARHGAP18, ARHGAP19, ARHGAP24, ARHGAP26, ARHGAP33, ARHGEF1, ARHGEF12,
ARHGEF17, ARHGEF28, ARHGEF37, ARHGEF39, ARID1A, ARID2, ARID3B, ARID4A, ARID5B, ARIH2, ARK2N, ARL13B, ARL2, ARL2-SNX15, ARL4A, ARL4D, ARL6IP1, ARMC1, ARMC10, ARMC5, ARMC7, ARMH1, ARMH3, ARMH4, ARPC4,
ARPC4-TTLL3, ARPP19, ARSB, ARSF, ARSG, ARSK, ART4, ASAH2, ASAP2, ASB1, ASB3, ASB7, ASF1A, ASH1L, ASPH, ASPM, ASPSCR1, ASXL1, ASXL2, ATAD1, ATAD2, ATAD3A, ATAD3B, ATAD5, ATAT1,
ATF2, ATF3, ATF6, ATF7, ATF7-NPFF, ATF7IP, ATF7IP2, ATG14, ATG3, ATG4B, ATG5, ATIC, ATL2, ATM, ATMIN, ATOX1, ATP10D, ATP13A4, ATP2A2, ATP2B1, ATP2B4, ATP5F1B, ATP5F1E, ATP5MC3, ATP5PB,
ATP6AP1L, ATP6V0D1, ATP6V0E1, ATP6V1G1, ATP6V1G2, ATP6V1G2-DDX39B, ATP7B, ATP8A1, ATP8B2, ATPAF1, ATPSCKMT, ATR, ATRAID, ATRIP, ATRN, ATXN1, ATXN10, ATXN1L, ATXN2, ATXN2L, ATXN3, ATXN7L2, ATXN7L3B, AUNIP, AURKA,
AURKAIP1, AURKB, AUTS2, AVIL, AVPI1, AXDND1, AXIN2, AXL, B3GALNT2, B3GAT3, B3GNT2, B4GALNT1, B4GAT1, B9D2, BAD, BAG5, BAG6, BAHCC1, BAIAP2, BANF1, BANP, BAP1, BASP1, BATF3, BAZ2A,
BBOX1, BBS1, BBS10, BCAR1, BCAR3, BCAS2, BCAS3, BCAT2, BCDIN3D, BCKDHB, BCKDK, BCL10, BCL2L11, BCL2L2, BCL6, BCL7B, BCL7C, BCL9, BCS1L, BDH1, BHLHA15, BHLHE40, BICDL1, BICRAL, BIN3,
BIRC2, BIRC3, BIRC5, BIRC6, BIVM, BLCAP, BLM, BLOC1S2, BLOC1S3, BLOC1S5, BLOC1S5-TXNDC5, BLOC1S6, BMERB1, BMF, BMPR2, BMS1, BOD1, BOD1L1, BOLA1, BORA, BPHL, BPIFB2, BPNT1, BPTF, BRAP,
BRCA1, BRD2, BRD8, BRF2, BRI3, BRI3BP, BRIP1, BRK1, BRMS1, BRMS1L, BRPF1, BSCL2, BSDC1, BTAF1, BTBD1, BTBD18, BTF3, BTF3L4, BTG1, BTG2, BTRC, BUB1, BUB1B, BUB3, BUD31,
BZW2, C11orf68, C11orf98, C12orf57, C12orf76, C14orf119, C14orf93, C17orf67, C19orf25, C19orf44, C19orf53, C1GALT1, C1orf174, C1orf35, C1orf53, C1QBP, C1RL, C2, C20orf203, C21orf58, C2orf42, C2orf69, C2orf76, C2orf81, C3,
C3orf38, C3orf86P, C4BPA, C4BPB, C4orf33, C5, C5orf15, C5orf22, C5orf34, C6orf163, C6orf52, C6orf62, C6orf89, C7orf25, C7orf57, C8A, C8B, C8orf33, C8orf44, C9orf43, C9orf72, C9orf85, CA2, CA8, CAB39,
CABLES2, CACYBP, CAGE1, CALCOCO1, CALM1, CALM2, CALM3, CALR3, CAMK2D, CAMK2G, CAMKMT, CAMLG, CAMTA1, CAMTA2, CAND1, CANX, CAPG, CAPN10, CAPRIN2, CAPS, CAPZA1, CAPZA2, CARD19, CARD8, CARMIL2,
CARS1, CARS2, CASC3, CASD1, CASKIN2, CASP10, CASP3, CASP4, CASP8, CASP9, CAST, CASTOR3P, CATSPERD, CAVIN2, CBFA2T2, CBFB, CBLL1, CBR1, CBX1, CBX2, CBX3, CBX5, CCAR1, CCAR2, CCDC107,
CCDC117, CCDC121, CCDC124, CCDC125, CCDC126, CCDC137, CCDC144NL, CCDC146, CCDC148, CCDC150, CCDC159, CCDC163, CCDC167, CCDC174, CCDC18, CCDC183, CCDC192, CCDC25, CCDC34, CCDC38, CCDC57, CCDC59, CCDC6, CCDC77, CCDC85C,
CCDC86, CCDC88A, CCDC88B, CCDC90B, CCL15, CCL15-CCL14, CCL20, CCN2, CCNA1, CCNA2, CCNB1, CCNB2, CCNB3, CCNC, CCND1, CCND3, CCNDBP1, CCNF, CCNG1, CCNG2, CCNI, CCNJ, CCNJL, CCNK, CCNL1,
CCNL2, CCNT1, CCNYL1, CCP110, CCT2, CCT4, CCT6B, CCT8, CCZ1B, CD164, CD2AP, CD2BP2, CD302, CD68, CD70, CD72, CD99, CDC20, CDC23, CDC25B, CDC25C, CDC27, CDC37L1, CDC40, CDC42EP4,
CDC42SE1, CDC73, CDCA2, CDCA3, CDCA4, CDCA5, CDCA7, CDCA8, CDH24, CDIN1, CDIP1, CDIPT, CDK1, CDK11A, CDK12, CDK19, CDK2AP2, CDK4, CDK5, CDK5RAP2, CDK8, CDKL4, CDKN1B, CDKN2AIP, CDKN2C,
CDKN2D, CDKN3, CDON, CDR2, CDT1, CDV3, CEACAM1, CEBPA, CEBPG, CEBPZOS, CELF1, CELSR1, CENPA, CENPB, CENPC, CENPE, CENPF, CENPH, CENPI, CENPK, CENPL, CENPM, CENPN, CENPO, CENPS,
CENPS-CORT, CENPT, CENPU, CENPW, CEP112, CEP128, CEP152, CEP170, CEP192, CEP250, CEP290, CEP295, CEP350, CEP41, CEP43, CEP44, CEP57, CEP68, CEP70, CEP76, CEP78, CEP83, CEP89, CEPT1, CERS4,
CES2, CES3, CETN3, CFAP20, CFAP221, CFAP298, CFAP298-TCP10L, CFAP299, CFAP418, CFAP43, CFAP54, CFAP57, CFAP96, CFAP97, CFB, CFI, CFL1, CFL2, CFLAR, CGB1, CGGBP1, CGRRF1, CHAC2, CHAF1A, CHAMP1,
CHCHD10, CHCHD2, CHCT1, CHD1L, CHD2, CHD3, CHD4, CHD6, CHD8, CHEK2, CHERP, CHFR, CHI3L2, CHID1, CHIT1, CHLSN, CHMP2A, CHMP3, CHMP4A, CHMP4B, CHMP6, CHMP7, CHN2, CHORDC1, CHP1,
CHRAC1, CHRNA2, CHRNB1, CHST12, CHTOP, CHUK, CIAO1, CIAO2A, CIAO2B, CIAO3, CIAPIN1, CIDEC, CIP2A, CIRBP, CIRSR, CISD3, CISH, CIT, CITED2, CKAP2, CKAP2L, CKAP5, CKS1B, CKS2, CLASP1,
CLCN3, CLCN4, CLDN1, CLDN14, CLDN16, CLEC16A, CLHC1, CLIC1, CLK3, CLK4, CLN6, CLN8, CLNS1A, CLP1, CLPB, CLPTM1, CLTC, CLU, CLUH, CMBL, CMC1, CMC2, CMSS1, CMTM3, CMTR2,
CNBD2, CNEP1R1, CNIH1, CNIH4, CNKSR3, CNOT10, CNOT6, CNOT8, CNPY2, CNPY4, CNST, CNTRL, CNTROB, COA8, COASY, COG1, COG3, COG4, COG8, COL1A1, COL4A3, COL4A5, COL4A6, COL9A2, COMMD1,
COMMD2, COMMD4, COMMD6, COMMD7, COMMD9, COMTD1, COPS2, COPS4, COPS5, COPS6, COPS7A, COPS7B, COPS8, COPZ1, COQ10A, COQ2, COQ3, COQ4, COQ5, COQ9, CORO6, COX11, COX14, COX15, COX16,
COX17, COX20, COX6C, COX7A2, COX7A2L, COX7B, COX7C, COX8A, CP, CPAP, CPB2, CPD, CPE, CPEB2, CPLX2, CPOX, CPPED1, CPS1, CPSF1, CPSF4, CPT1A, CRACD, CRADD, CRAT, CRBN,
CREB3L3, CREBL2, CRIM1, CRK, CRLF3, CRTC2, CRYGC, CRYM, CS, CSKMT, CSNK1A1, CSNK1D, CSNK2A1, CSNK2B, CSPP1, CST5, CSTF1, CSTF2T, CSTF3, CSTPP1, CTCF, CTDP1, CTDSP1, CTDSPL2, CTNNA1,
CTNNB1, CTNNBL1, CTNND1, CTSA, CTSB, CTSD, CTSH, CTSO, CTU1, CTU2, CUEDC1, CUEDC2, CUL2, CUL3, CUL7, CUL9, CUTC, CWC15, CWC27, CWF19L1, CWF19L2, CXCL17, CXXC1, CYB561A3, CYB561D1,
CYB561D2, CYB5B, CYB5D1, CYCS, CYGB, CYP20A1, CYP27A1, CYP2E1, CYP3A43, CYP4F12, CYP7A1, CYREN, CYSRT1, CYTH1, CYTH2, DAAM1, DAB1, DAGLB, DAND5, DAP3, DAPK2, DARS2, DAXX, DAZAP2, DBF4,
DBF4B, DBI, DBNL, DCAF11, DCAF13, DCAF15, DCAF16, DCAF17, DCAF7, DCAKD, DCBLD2, DCLRE1C, DCP1A, DCP2, DCPH1, DCTN2, DCTN4, DCTN5, DCTPP1, DCUN1D4, DCXR, DDIAS, DDIT3, DDIT4, DDX1,
DDX10, DDX17, DDX18, DDX21, DDX23, DDX25, DDX31, DDX39A, DDX41, DDX46, DDX51, DDX54, DDX56, DEAF1, DECR2, DEDD2, DEF8, DEK, DEMA1, DENND10, DENND2B, DENND3, DENR, DEPDC1, DEPDC1B,
DEPDC4, DEPDC7, DEPP1, DEPTOR, DET1, DEXI, DGAT1, DGAT2, DGCR8, DGKD, DGKE, DGKG, DGKQ, DGLUCY, DGUOK, DHCR24, DHPS, DHRS13, DHRS2, DHRS3, DHRS4, DHRS4L2, DHX15, DHX16, DHX29,
DHX33, DHX57, DHX8, DIABLO, DIAPH1, DIAPH3, DICER1, DIS3L2, DIXDC1, DKC1, DLC1, DLEU1, DLGAP5, DLST, DLX6, DMAC2L, DMAP1, DMGDH, DMXL1, DNA2, DNAAF10, DNAAF19, DNAAF3, DNAAF5, DNAH11,
DNAI4, DNAJA1, DNAJA2, DNAJB2, DNAJB4, DNAJB6, DNAJB9, DNAJC11, DNAJC12, DNAJC14, DNAJC16, DNAJC19, DNAJC2, DNAJC25, DNAJC25-GNG10, DNAJC6, DNAJC7, DNASE2, DNM3, DNMT1, DNMT3A, DNMT3B, DNTTIP1, DNTTIP2, DOC2A,
DOCK6, DOCK7, DOT1L, DPAGT1, DPCD, DPH3, DPH5, DPH7, DPM3, DPP4, DPP9, DPY19L1, DPY19L3, DPY19L4, DPY30, DQX1, DR1, DRAM1, DRAM2, DRAP1, DRC10, DRC12, DRC9, DRG2, DROSHA,
DSE, DSP, DST, DSTYK, DTD2, DTL, DTNB, DTWD1, DTWD2, DTYMK, DUS1L, DUS3L, DUSP1, DUSP14, DUSP16, DUSP6, DVL2, DYNC1LI2, DYNC2H1, DYNC2I1, DYNC2LI1, DYNLRB2, DYNLT1, DYNLT2, DYRK4,
DZIP3, E2F2, E2F3, E2F5, E2F6, E2F7, E2F8, EAPP, EARS2, EBAG9, EBNA1BP2, ECHDC1, ECT2, EDC3, EDC4, EDEM2, EEF1A1, EEF1AKMT2, EEF1B2, EEF2K, EEFSEC, EEIG2, EEPD1, EFCAB11, EFCAB7,
EFHC1, EFL1, EFNA1, EFTUD2, EGLN3, EGR1, EHBP1, EHD1, EID2B, EIF1AD, EIF1B, EIF2AK1, EIF2AK4, EIF2B1, EIF2B2, EIF2B3, EIF2B4, EIF2B5, EIF2D, EIF3A, EIF3E, EIF3F, EIF3H, EIF3M, EIF4A1,
EIF4A2, EIF4B, EIF4E, EIF4G2, EIF4H, EIF6, ELF1, ELK4, ELL, ELL2, ELL3, ELMOD3, ELOC, ELOF1, ELOVL2, ELOVL6, ELP1, ELP3, ELP6, EMC4, EMC7, EMC9, EME1, EME2, EMG1,
EMSY, ENC1, ENO1, ENOPH1, ENPP3, ENTPD5, ENTPD6, ENTPD8, ENY2, EP400P1, EPB41L2, EPB41L4B, EPB41L5, EPC1, EPCAM, EPHA1, EPHB4, EPM2AIP1, EPRS1, EPS15, EPS8, EPS8L2, EPS8L3, ERAP1, ERBB2,
ERCC3, ERCC5, ERGIC2, ERGIC3, ERH, ERI2, ERICH6, ERLEC1, ERLIN1, ERLIN2, ERMARD, ERN1, ERRFI1, ERVK3-1, ESCO2, ESF1, ESPL1, ESPN, ESRP2, ESS2, ESYT1, ETF1, ETFBKMT, ETV4, ETV6,
EVA1A, EVI5, EWSR1, EXD1, EXD2, EXD3, EXO1, EXO5, EXOC1, EXOC2, EXOC7, EXOC8, EXOSC2, EXOSC3, EXOSC6, EXOSC8, EXOSC9, EXPH5, EXT1, EXTL2, EXTL3, EZH2, F10, F11, F12,
F13B, F2, F5, F7, FAABTP, FAAP24, FABP1, FADS2, FAF1, FAH, FAHD1, FAHD2A, FAM107B, FAM110A, FAM111A, FAM117B, FAM131A, FAM133B, FAM135A, FAM13A, FAM161A, FAM162A, FAM168B, FAM169A, FAM174B,
FAM174C, FAM185A, FAM186A, FAM187A, FAM216A, FAM219B, FAM220A, FAM222A, FAM227B, FAM228B, FAM53C, FAM76A, FAM76B, FANCA, FANCD2, FANCG, FANCL, FANCM, FARS2, FARSA, FARSB, FASTK, FASTKD1, FASTKD2, FASTKD5,
FAT1, FBF1, FBH1, FBRS, FBXL12, FBXL13, FBXL18, FBXL19, FBXL5, FBXO11, FBXO16, FBXO24, FBXO31, FBXO33, FBXO34, FBXO36, FBXO38, FBXO43, FBXO46, FBXO48, FBXO5, FBXO7, FBXO8, FBXW11, FBXW8,
FBXW9, FCF1, FCGRT, FCHSD2, FCSK, FDPS, FEM1A, FEM1B, FEM1C, FER, FERRY3, FETUB, FEV, FGA, FGD4, FGFR1, FGFR1OP2, FGFR4, FGGY, FGL1, FIGN, FILIP1L, FIRRM, FIZ1, FKBP1A,
FKBP2, FKBP3, FKBP7, FKRP, FKSG59, FLOT1, FLT3LG, FMC1, FMNL3, FN1, FNBP4, FNDC3A, FNIP2, FNTA, FNTB, FOS, FOXA2, FOXJ3, FOXK2, FOXM1, FOXN2, FOXN3, FOXP1, FOXQ1, FPGS,
FPR1, FRA10AC1, FRAT1, FRAT2, FRG1, FRK, FRS3, FSD1, FSIP1, FSIP2, FST, FTL, FTO, FUT5, FUZ, FYRD1, FZD5, FZD9, FZR1, G0S2, G2E3, G6PC1, G6PC3, G6PD, GABARAP,
GABARAPL1, GABPB1, GABRE, GADD45A, GADD45B, GALK2, GALM, GALNT1, GANAB, GANC, GARNL3, GARS1, GAS2, GAS2L3, GATAD1, GATAD2A, GATB, GATC, GBA1, GCA, GCAT, GCC1, GCFC2, GCNT2, GDF15,
GDF9, GDI2, GEMIN2, GEMIN5, GEMIN6, GEMIN7, GET1, GET4, GFM1, GFM2, GFUS, GGA2, GGA3, GGCX, GGH, GHRL, GIN1, GINM1, GINS1, GINS2, GINS3, GIPC1, GIPC2, GLA, GLB1L,
GLI1, GLIPR1L1, GLIS2, GLO1, GLRA1, GLRX, GLRX5, GLT8D1, GLTPD2, GLUD1, GLUL, GLYATL1, GLYCTK, GMDS, GMEB2, GNA13, GNAI2, GNAI3, GNAL, GNB1L, GNB2, GNG4, GNPTG, GOLGA1, GOLPH3,
GOPC, GOSR1, GOT1, GOT2, GPALPP1, GPAM, GPATCH2, GPATCH4, GPBP1L1, GPC3, GPC6, GPKOW, GPN1, GPN3, GPR108, GPR137, GPR155, GPR176, GPR19, GPR21, GPR35, GPRC5B, GPRC5C, GPSM2, GPSM3,
GPT2, GPX4, GRAMD2A, GRB7, GRIPAP1, GRK6, GRPEL2, GSAP, GSDMD, GSE1, GSK3B, GSPT1, GSR, GSS, GSTA4, GSTCD, GSTO1, GTF2A1, GTF2B, GTF2F2, GTF2H1, GTF2H3, GTF3C1, GTF3C2, GTF3C3,
GTF3C4, GTF3C5, GTF3C6, GTPBP1, GTPBP10, GTPBP2, GTPBP8, GTSE1, GUSB, GVQW3, GXYLT1, GYG1, GYPA, GYPB, GYPE, H1-10, H1-2, H1-4, H1-5, H2AC11, H2AC12, H2AC14, H2AC20, H2AC21, H2AC4,
H2AC6, H2AC7, H2AJ, H2AX, H2AZ1, H2AZ2, H2BC11, H2BC12, H2BC13, H2BC14, H2BC15, H2BC17, H2BC18, H2BC21, H2BC3, H2BC4, H2BC5, H2BC9, H3-3A, H3C1, H4C1, H6PD, HAAO, HACL2, HADHA,
HAGH, HAL, HARS1, HARS2, HASPIN, HAUS2, HAUS8, HAVCR2, HAX1, HBP1, HBS1L, HDAC1, HDAC4, HDAC5, HDGF, HEATR5A, HELB, HELZ, HEPACAM, HERC6, HERPUD2, HES1, HES7, HEXA, HEXD,
HEXIM1, HGD, HIBCH, HID1, HIF1AN, HIGD1A, HIGD2A, HIKESHI, HILPDA, HINT1, HINT3, HIP1, HIRA, HIVEP1, HIVEP2, HJURP, HJV, HK2, HLF, HLTF, HMBOX1, HMCES, HMG20A, HMGA2, HMGB1,
HMGB2, HMGB3, HMGCR, HMGN2, HMGN3, HMGN4, HMGXB3, HMGXB4, HMMR, HMOX2, HNF1A, HNF4G, HNMT, HNRNPA1, HNRNPA2B1, HNRNPA3, HNRNPD, HNRNPDL, HNRNPF, HNRNPH1, HNRNPH2, HNRNPH3, HNRNPL, HNRNPLL, HNRNPR,
HNRNPU, HNRNPUL1, HNRNPUL2, HNRNPUL2-BSCL2, HOMER2, HOMEZ, HOOK2, HOXD1, HP, HP1BP3, HPCAL1, HPN, HPR, HPS4, HPS5, HPS6, HS2ST1, HS3ST3B1, HSCB, HSD17B11, HSD17B14, HSD17B2, HSD17B4, HSD17B6, HSD17B8,
HSDL2, HSF2BP, HSF4, HSP90AA1, HSP90B1, HSPA13, HSPA1A, HSPA1B, HSPA1L, HSPA2, HSPA5, HSPA6, HSPB1, HSPB6, HSPB9, HSPBAP1, HSPD1, HSPE1, HSPE1-MOB4, HSPH1, HTD2, HTR5A, HUS1, HYAL2, HYAL3,
HYKK, HYLS1, IARS1, IBA57, IBTK, ID1, ID3, IDE, IDH1, IDH3B, IDNK, IER5, IER5L, IFI35, IFNGR1, IFRD1, IFRD2, IFT38, IFT52, IFT56, IFT74, IFT80, IFTAP, IGF1R, IGF2,
IGF2BP3, IGFBP1, IGFL4, IGHMBP2, IGSF23, IK, IKBKG, IKZF3, IKZF4, IKZF5, IL11RA, IL13RA1, IL17RB, IL17RD, IL17RE, IL1RAP, IL1RN, IL23A, IL34, IL40, IL5, IL6ST, ILF2, ILF3, IMMP1L,
IMMT, IMPG1, INCA1, INCENP, ING1, ING2, ING3, ING4, ING5, INHBE, INIP, INO80B, INO80B-WBP1, INO80C, INO80D, INSIG2, INSR, INTS1, INTS12, INTS13, INTS14, INTS15, INTS2, INTS5, INTS6,
INTS7, INTS9, IP6K1, IPO11, IPO13, IPO4, IPO7, IPPK, IQCE, IQCH, IQGAP1, IQGAP2, IQGAP3, IQSEC1, IRAK4, IREB2, IRF1, IRF2BP2, IRF2BPL, IRGQ, IRS1, ISG20, ISG20L2, ISLR2, IST1,
ISY1, ITFG2, ITGAE, ITGAL, ITGAV, ITGB1BP2, ITGB3BP, ITGB5, ITGB8, ITIH1, ITIH2, ITK, ITPR1, ITPR2, IVNS1ABP, IWS1, IYD, JADE1, JMJD1C, JMJD4, JPT1, JPT2, JUNB, JUP, KANK1,
KANSL1, KANSL1L, KANSL3, KAT14, KAT2A, KAT5, KAT7, KATNA1, KBTBD4, KBTBD6, KBTBD8, KCNC3, KCNG3, KCNQ2, KCTD10, KCTD18, KCTD20, KCTD5, KCTD9, KDF1, KDM1A, KDM3A, KDM3B, KDM4D, KDM5B,
KDM8, KDSR, KHDC4, KHK, KIAA0232, KIAA0513, KIAA0586, KIAA1143, KIAA1217, KIAA1586, KICS2, KIF11, KIF12, KIF14, KIF15, KIF18A, KIF18B, KIF20A, KIF20B, KIF22, KIF23, KIF2A, KIF2C, KIF4A, KIF9,
KIFC1, KIFC3, KLB, KLC2, KLF11, KLF6, KLHDC10, KLHL18, KLHL20, KLHL21, KLHL27, KLHL5, KLHL7, KLKB1, KLLN, KMT2C, KMT2D, KMT2E, KMT5A, KMT5B, KNG1, KNL1, KNSTRN, KNTC1, KPNA1,
KPNA2, KPNA3, KPNA7, KPNB1, KRABD2, KRR1, KRT10, KRT10-AS1, KRT18, KRT8, KYNU, LAD1, LAMP1, LAMTOR2, LAMTOR4, LANCL1, LANCL2, LAPTM4B, LARP1, LARS1, LAS1L, LASP1, LBR, LBX1, LCAT,
LCK, LCMT2, LCORL, LDAH, LDLR, LDLRAD4, LEMD2, LEMD3, LENG1, LENG8, LETMD1, LGALS8, LGI4, LGR4, LGR5, LIAT1, LIFR, LIG1, LIG3, LIG4, LIN52, LIN54, LIN7A, LINS1, LIPT1,
LIPT2, LITAFD, LLGL2, LLPH, LMAN2L, LMBR1, LMBRD2, LMF2, LMLN, LMNA, LMNB1, LMTK2, LNP1, LOC441493, LONP1, LONP2, LONRF1, LPAR6, LPCAT1, LPCAT3, LPXN, LRBA, LRCH3, LRCH4, LRFN2,
LRIG3, LRMDA, LRP10, LRP2BP, LRP3, LRP4, LRP6, LRPPRC, LRR1, LRRC1, LRRC23, LRRC27, LRRC28, LRRC40, LRRC46, LRRC49, LRRC58, LRRC59, LRRC69, LRRC75B, LRRC8D, LRRC8E, LRRD1, LRRTM3, LRSAM1,
LRTOMT, LSAMP, LSG1, LSM11, LSM14B, LSM5, LSM8, LTA4H, LTAP1, LTBP1, LTO1, LTV1, LUC7L2, LUC7L3, LY6G5C, LYNX1, LYRM2, LYRM4, LYSMD1, LYSMD3, LYSMD4, LYZ, LZTS3, MACF1, MAD2L1,
MAD2L1BP, MAD2L2, MADCAM1, MADD, MAEA, MAFK, MAGEF1, MAGI1, MAGI3, MAGOHB, MALT1, MAMDC2, MAML1, MAN1A1, MAN2A1, MAN2A2, MAN2C1, MANBAL, MANSC1, MAOA, MAP1LC3B, MAP2K1, MAP2K3, MAP2K6, MAP3K11,
MAP3K12, MAP3K13, MAP3K3, MAP3K9, MAP4, MAPDA, MAPK13, MAPK14, MAPK1IP1L, MAPK3, MAPK8IP3, MAPKAPK3, MAPT, MARCHF7, MARCHF8, MARF1, MARK2, MARK4, MARS1, MASP1, MASP2, MAST4, MAT1A, MAT2A, MATCAP2,
MATR3, MAU2, MAZ, MBD6, MBIP, MBL2, MBNL3, MBOAT4, MBTD1, MBTPS2, MCAT, MCCC1, MCCC2, MCM3, MCM3AP, MCM4, MCM7, MCMBP, MCPH1, MCRIP2, MCTP1, MDC1, MDH1, MDH1B, MDH2,
MDM2, MDM4, MDN1, MED11, MED16, MED18, MED21, MED23, MED24, MED25, MED4, MED6, MED7, MED9, MEF2C, MEIS1, MELK, MEN1, MEP1A, MEPCE, MERTK, MEST, METAP1, METAP1D, METTL13,
METTL15, METTL16, METTL17, METTL18, METTL25, METTL26, METTL2B, METTL3, METTL4, METTL5, METTL8, METTL9, MEX3A, MEX3C, MFAP1, MFF, MFN2, MFSD11, MGAT1, MGAT4A, MGME1, MGRN1, MIA3, MICAL3, MICB,
MICOS10, MICOS10-NBL1, MICU2, MIDN, MIER2, MIF, MIF4GD, MINDY3, MIOS, MIS18BP1, MISFA, MITD1, MIX23, MKI67, MKKS, MKRN1, MKRN2, MKS1, MLEC, MLF2, MLH1, MLLT3, MLLT6, MLX, MLXIP,
MMAB, MMACHC, MMD, MMP11, MMP15, MMS19, MMS22L, MNS1, MNX1, MOB4, MOGAT1, MOGAT3, MOK, MORC2, MORC3, MORF4L1, MORF4L2, MORN2, MOSPD3, MPDZ, MPHOSPH9, MPI, MPLKIP, MPND, MPP1,
MPST, MRE11, MRGBP, MRM1, MRM2, MRPL1, MRPL10, MRPL11, MRPL12, MRPL16, MRPL18, MRPL19, MRPL21, MRPL24, MRPL27, MRPL3, MRPL30, MRPL35, MRPL38, MRPL39, MRPL40, MRPL44, MRPL46, MRPL51, MRPL57,
MRPL58, MRPS10, MRPS11, MRPS12, MRPS14, MRPS17, MRPS18B, MRPS2, MRPS23, MRPS24, MRPS27, MRPS30, MRPS31, MRPS33, MRPS34, MRPS5, MRPS7, MRRF, MS4A4E, MSANTD3, MSH4, MSH5, MSI2, MSL2, MSMO1
